Organism: Homo sapiens
Source: Enrichr library Rare Diseases GeneRIF ARCHS4 Predictions
Set type: genes associated with a disease
Resource: https://www.ncbi.nlm.nih.gov/gene/about-generif

Genes (200):
ABCA2 ABR ACAP3 ADAM11 ADCY1 ADGRB2 ADGRL1 AGAP2 AGAP3 AK5 APP ARHGEF25 ASPNAT ATN1 ATP13A2 ATP2B2 ATP2B3 ATP6V0A1 ATXN7L3 B3GAT1 BRSK1 BSN CABP1 CADM3 CALM3
CAMK2A CAMK2B CAMKK2 CAMTA2 CDC42BPB CDK5R2 CEND1 CHD5 CHN1 CHRM1 CIC CLIP2 CLIP3 CLSTN3 CNTNAP1 CPLX1 CPLX2 CRTC1 CTIF DAB2IP DCTN1 DIRAS1 DIRAS2 DLG4 DNAJB2
DNAJC6 DNM1 DOCK3 DYNC1H1 EPB41L1 EPN1 FAIM2 FAM131B FAM163B FAM168A FBXL16 FBXO41 GABBR1 GABRD GAS7 GDI1 GIT1 GNAO1 GNB1 GRIN1 HCN2 HECTD4 HPCAL4 IDS INF2
IQSEC2 KCNA1 KCNA2 KCNC1 KCNC3 KCNJ4 KCNJ9 KCNMA1 KCNQ2 KCNS1 KCNT1 KIAA0513 KIF1A KIF3C KIF5A KLC2 LGI3 LMTK3 LONRF2 LYNX1 MADD MAP1A MAP3K10 MAPK8IP1 MAPK8IP2
MAPK8IP3 MAPRE3 MCF2L MEGF8 MGAT5B MINK1 MPRIP MTCL2 MTSS2 MTURN NACC2 NAPB NCDN NCOR2 NCS1 NDRG4 NGEF NPTX1 NPTXR NRGN NRXN2 NYAP1 PACSIN1 PCDHGC5 PDZD4
PHYHIP PI4KA PIP5K1C PKD1 PLEKHM2 PNMA8B PPFIA3 PPFIA4 PPP1R9B PPP2R2C PPP2R5B PPP3R1 PRKAR1B PRKCE PRRC2B PSD RAB3A RAB6B RAP1GAP RASGRF1 RIMS3 RP11-958N24.1 RP5-1187M17.10 RPH3A RPTOR
RUNDC3A RUSC2 SBF1 SCAF1 SCAMP5 SCN1B SCN2B SEPTIN5 SKI SLC12A5 SLC17A7 SLC1A2 SLC22A17 SLC25A23 SLC6A17 SLC6A7 SLC8A2 SNAP25 SNAP91 SNCB SNPH SPTAN1 SPTBN1 SPTBN4 STX1A
STX1B STXBP1 SULT4A1 SV2B SYN1 SYN2 SYNGR1 SYP SYT1 TAOK2 TEF THRA TMEM151B TNPO2 TOLLIP TPPP TRIO TUBB4A UNC13A UNC5A VAMP2 VSNL1 YWHAG YWHAH ZC3H7B

Gene set: Encephalopathy recurrent of childhood
